Organism: Mus musculus
Source: MSigDB 2026.2.Mm, Mammalian Phenotype Ontology

Members (28):
Abhd15, Ap1s2, Brd2, Bscl2, Cdkn1c, Gcgr, Ghr, Gnas, Gpr45, Hdc, Id2, Lep, Lipa, Lpin1, Nbea, Npr3, Nr1h4, Plin1, Pnpla2, Ppard, Pparg, Ptpn1, Rbl1, Rps6kb1, Rps9,
Sprtn, Taf7l, Twist2

Set: MP_ABNORMAL_INTERSCAPULAR_FAT_PAD_MORPHOLOGY
any structural anomaly of the encapsulated adipose tissue located between the scapulae
Exact source: MP:0006320
